2-dehydropantoate 2-reductase activity
Dictyostelium discoideum, Gene Ontology annotations

Catalysis of the reaction: (R)-pantoate + NADP+ = 2-dehydropantoate + H+ + NADPH.

Identifier: GO:0008677
Parent terms: is a oxidoreductase activity, acting on the CH-OH group of donors, NAD or NADP as acceptor
Aspect: molecular function
Evidence codes: IEA electronic annotation

Genes annotated directly (1):
- DDB_G0286637 (2-dehydropantoate 2-reductase): enables, IEA
